Human adenovirus 64 E3 48.9 kDa protein
Homo sapiens, Enrichr library Virus-Host PPI P-HIPSTer 2020

Set type: human proteins that interact, or are predicted to interact, with a virus or viral protein
Resource: http://phipster.org/

Genes (178):
ADAMTSL1 ADGRA3 ADRB2 ALPK2 ALPK3 ARHGEF4 ARRB2 ATM B2M BAG3 BARD1 BRCA1 BTNL10P CADM2 CADM3 CADM4 CBL CD200R1 CD200R1L CD300A CD300C CD4 CD7 CD8A CDK2
CEACAM16 CEACAM19 CEACAM21 CHL1 CLMP CNTN3 CRTAM CSF1R CSNK2A1 CTLA4 CTNNB1 DCC DIAPH1 DLG2 DSCAM DSCAML1 DTX3 ECT2 EGFR ELAVL1 EP300 ESAM ESR1 EVL EZR
FASLG FCAMR FCRLA FGFR4 FGFRL1 FLNA FLT1 FLT4 FMNL1 FN1 FRMPD2 FRMPD2B GRB2 GSK3B HEPACAM HEPACAM2 HLA-DRA HMCN1 HMCN2 HSPG2 IGFBP7 IGLON5 IGSF11 IGSF5 IGSF6
IL18BP IL1RAPL1 IL1RAPL2 IL40 ITGA4 ITGB1 JAM2 KALRN KAZALD1 KIR3DL2 KIR3DS1 LIG4 LILRB1 LILRB2 LILRB5 LNX1 LRRC24 LSAMP MERTK MILR1 MSN MUSK MXRA8 MYBPC1 MYBPC2
MYBPC3 MYBPHL MYLK MYOM1 MYOM2 MYOM3 MYOT MYPN NBN NCR2 NCR3LG1 NEXN NPM1 NRG2 NTRK1 OBSL1 OPCML PALLD PARD3 PARP1 PARP4 PAXIP1 PDGFRA PDGFRL PDLIM1
PDZD2 PFAS PLXNA3 PSG11 PSG2 PSG5 PSMD1 PSMD4 PTPRS PXDN RAD23B RAPH1 RFC1 ROR2 SCN2B SEMA7A SIGLEC6 SIGLECL1 SIRPB2 SIRT1 SLAMF6 SMAD3 SPEG SRC SRPK2
STAT1 STAT3 TMIGD1 TP53 TRA TRB TREM2 TREML2 TRGC1 TRGV3 TRIB3 TTN UBC UBD UNC5A UNC5C VARS1 VCAM1 VCPIP1 VSIG10 VSIG2 VSIG4 VSIG8 VSTM2B VSTM2L
VSTM4 WASF1 XRCC1
